Organism: Nakaseomyces glabratus CBS 138
Source: Gene Ontology annotations
Aspect: biological process
Evidence codes: IEA electronic annotation

Genes annotated directly (1):
- CAGL0I07029g: acts upstream of or within, IEA

GO term: lateral attachment of mitotic spindle microtubules to kinetochore
The cellular process in which sister chromatids become laterally attached to spindle microtubules as part of mitotic metaphase plate congression. Attachment precedes migration along microtubules towards the spindle equator (metaphase plate).
Identifier: GO:0099607
Parent terms: is a attachment of mitotic spindle microtubules to kinetochore
